Set: SNU899
Species: Homo sapiens
Database: Harmonizome dataset CCLE Cell Line Gene CNV Profiles
Description: cell line derived from upper_aerodigestive_tract (Cancer Cell Line Encyclopedia)
Set type: cell line
Association: gene-cell line associations by copy number variation of gene across cell lines
Measurement: copy number variation by microarray

High copy number (267):
ENTREP2, LRCH1, PI4K2A, TMEM132D, AVPI1, PCDH15, NAT8, PISRT1, BPESC1, NMNAT3, RBP1, RBP2, SLC25A36, PXYLP1, NAT8B, FAM133CP, MRLN, SLC16A9, CISD1, TFAM, UBE2D1, LINC01553, CCDC6, TRIM42, IPMK,
MRPS22, COPB2, SPSB4, CDK1, MIR548AQ, RNF7, GRK7, ATP1B3, DIPK2A, MIR3924, TMEM26, XRN1, PHYHIPL, FAM13C, PLSCR2, PLOD2, PLSCR5, PLSCR4, PLSCR1, ZIC4, ZIC1, RTKN2, FSHR, HBZ, RASA2,
ZDHHC14, RHOBTB1, PAQR9, LOC100507389, LOC100289361, CABCOCO1, TRPC1, CHST2, U2SURP, SLC9A9-AS1, ZBTB38, AMY2A, ANK3, ARID5B, GK5, PLS1, ALMS1P1, TFDP2, LPA, BCAS1, BICC1, SYTL5, GJD3, B3GAT2, CLSTN2,
ATR, ZWINT, PCOLCE2, MTRNR2L5, P2RY13, TOP2A, CDC6, SIAH2, MIR936, COL17A1, SFR1, TMEM14EP, LINC02877, GPR87, GPR171, P2RY14, CPA3, AGTR1, CPB1, RARA, P2RY12, IGSF10, MIR5186, WWTR1-AS1, MBNL1-AS1,
ERICH6, AADACL2, ARHGEF26, AADACP1, CLRN1, CLRN1-AS1, LOC646903, PFN2, RNF13, WWTR1, TM4SF4, ZNF365, CFAP43, COMMD2, ANKUB1, P2RY1, GYG1, DHX36, GPR149, RAP2B, TM4SF1, ARHGEF26-AS1, TM4SF18, WIPF2, AADAC,
EIF2A, SERP1, MED12L, MBNL1, HLTF, HLTF-AS1, HPS3, MME, RAPGEFL1, MSL1, TMEM207, CLDN16, CLDN1, NR1D1, SUCNR1, CP, MIR548I3, TSC22D2, LOC100507537, CASC3, SLC33A1, SELENOT, KCNAB1-AS2, IL1RAP, SHOX2,
RSRC1, SSR3, KCNAB1-AS1, P3H2, TRIM59, OTOL1, KCNAB1, GMPS, PLCH1, MFSD1, LXN, RARRES1, GFM1, TIPARP, TIPARP-AS1, MLF1, MIR3919, IQCJ, ARL14, SCARNA7, KPNA4, C3orf80, IFT80, MIR15B, MIR16-2,
SMC4, SPTSSB, B3GALNT1, PPM1L, ARL5C, MIR944, PA2G4P4, LINC00886, SLC66A1LP, PTX3, IL12A, NMD3, PLXDC1, THRA, SCHIP1, IQCJ-SCHIP1, CCNL1, LINC00881, LINC00880, VEPH1, CSF3, STAC2, RPL19, CACNB1, MED24,
MISO1, LEKR1, PSMD3, GSDMA, DGKG, TRA2B, IGF2BP2-AS1, LRRC3C, ADIPOQ-AS1, MED1, LOC253573, NMRAL2P, XKR6, MAP3K13, RTP4, NAALADL2-AS3, DNAJB11, AHSG, FETUB, ETV5, IGF2BP2, ORMDL3, RTP1, ADIPOQ, KNG1,
SNORD2, RPL39L, MASP1, FBXL20, SENP2, ST6GAL1, TMEM41A, LIPH, SST, RTP2, EHHADH-AS1, EHHADH, ABCF3, DVL3, AP2M1, EIF2B5, HTR3E, SNORA81, SNORA4, SNORA63, MIR1248, HTR3D, ABCC5-AS1, ABCC5, PARL,
CRYGS, MAP6D1, TBCCD1, MCCC1, DCUN1D1, ATP11B, PEX5L, ALG3, MIR1224, VWA5B2, CAMK2N2, ECE2, KLHL24, BCL6, LOC100131635, GSDMB, LAMP3

Low copy number (175):
EGFLAM, TRDN, SEL1L3, RAB38, GPATCH2, VPS45, CEP112, LIFR, MIR3650, EGFLAM-AS4, RICTOR, TRIML2, ZFP42, TRIML1, SNORD72, LOC100506548, RPL37, TTC33, PTGER4, MROH2B, C5orf34, PAIP1, LOC100132356, TMEM267, NIM1K,
ANXA2R, CCL28, HMGCS1, LOC153684, LOC648987, OXCT1, SH3YL1, LOC644145, MRPS30, ADAMTS3, OSMR, FYB1, PRKAA1, NNT, FBXO4, RIMOC1, SELENOP, ZBTB35, PPP1R14C, SDC2, LOC339975, GHR, DAB2, CCDC152, PLCXD3,
CARD6, C6, UMAD1, NCKAP5, SRPX, FGF10, FAT1, ANKRD36, PRAMEF1, LRRN3, C9, HCN1, LINC01060, GUCA1C, KANSL1, ALG10, CHST11, SYT10, SHROOM4, LOC400736, C7, KCNG2, CAMK2D, PCDH11X, HLA-DQA1,
ANKRD20A5P, CIDEA, CEP76, SPOCK1, YARS2, AFG3L2, TUBB6, PTPN2, PSMG2, NAPG, VAPA, PRAMEF15, PRAMEF9, PRAMEF14, CHMP1B, MIR3156-2, TWSG1, CXADRP3, RALBP1, NDUFV2, LINC01098, CYP4F35P, MIR4526, RAB12, PKP2,
PRELID3A, SEH1L, TXNDC2, SPIRE1, DNM1L, POTEC, MPPE1, LOC643542, PPP4R1, MIR5190, LDLRAD4-AS1, ADCYAP1, LINC00470, TYMS, CLUL1, TYMSOS, CETN1, MIR548AE2, TMEM132B, NDC80, USP14, THOC1, CEP192, LRRC30, GNAL,
LOC100192426, ANKRD12, METTL4, MTCL1, MC2R, ZNF519, MC5R, YES1, CBX3P2, SMCHD1, LINC00668, APCDD1, ARHGAP28, MYL12B, LINC00526, MIMS1, ROCK1P1, LOC727896, LPIN2, DLGAP1-AS1, ANKS1B, MIR3976, TMEM200C, ANKRD30B, IMMP2L,
MYL12A, AKAIN1, MIR4317, RNMT, LINC00667, DLGAP1-AS3, ZBTB14, TGIF1, MYOM1, DLGAP1-AS5, EMILIN2, EPB41L3, PIEZO2, RAB31, LAMA1, CCL4, ENOSF1, SPRNP1, C18orf61, HPSE2, SYCE1, GPC6-AS2, NBPF4, MIR3976HG, SFTPA1
